MP_SMALL_ALLANTOIS
Mus musculus, MSigDB 2026.2.Mm, Mammalian Phenotype Ontology

reduced size of the fetal membrane which contributes to the formation of the umbilical cord and placental blood vessels

Exact source: MP:0004559

Members (13):
- Pdpk1 (3-phosphoinositide dependent protein kinase 1)
- Prkci (protein kinase C, iota)
- Tbx4 (T-box 4)
- Rtel1 (regulator of telomere elongation helicase 1)
- Foxf1 (forkhead box F1)
- Gm42742
- Zfp568 (zinc finger protein 568)
- Ddx11 (DEAD/H box helicase 11)
- Crb2 (crumbs family member 2)
- Bmp8b (bone morphogenetic protein 8b)
- Zic3 (zinc finger protein of the cerebellum 3)
- Bmp4 (bone morphogenetic protein 4)
- Lhx1 (LIM homeobox protein 1)
